Transcription factor: TBPL1 (TATA-box binding protein like 1)
Species: Homo sapiens
Database: ChEA3 tissue library, pancreas
Content: genes co-expressed with the factor in samples of this tissue

Co-expressed genes (300):
LSM1, CRBN, PPA2, GET1, CISD2, RNF113A, LSM6, IMMP2L, PIP4P2, SMIM20, MRPS18C, CDC26, TXNL1, NDUFA6, NFU1, THOC7, COMMD8, ANAPC10, IDNK, COA5, SPIN2B, STMP1, EIF1B, GNG10, ZNG1B,
MED30, TCEAL1, C1D, RNF7, MED10, SWI5, SRP19, CMC1, NDUFS4, ABRACL, NDUFA5, RWDD1, BEX3, UBE2F, MPC1, ZNF830, GTF3C6, METTL23, RBX1, MCUB, ZSWIM7, SMIM19, GTPBP8, SKP1, TMEM242,
LENG1, SS18L2, ZBED11, HMGN3, SPCS1, KGD4, COMMD1, FUNDC1, PET117, ENY2, SRI, ACP1, MTHFD2L, COX7A2L, NIPSNAP3A, PTRHD1, POLR2J, IER3IP1, DCTN6, CHMP5, XTBD1, PIN4, TRAPPC2B, BET1, PLGRKT,
MTRES1, MORN2, ZCCHC10, NDUFB6, CAMLG, SNRNP27, SARNP, C11orf58, NBDY, TSTD3P, C8orf76, DMAC1, LSM3, METTL5, TMEM11, ACYP2, DGUOK, RP11-80H18.3, RSPH9, HPF1, KIF9, NUDCD2, HDDC2, MRPL34, MRPS28,
ATP6V1G1, DEMA1, DYNLT2B, SUMO2, STX8, XPA, SUMO1, NTAQ1, RHEB, PCMT1, BOLA3, SMIM26, TMEM14A, NDUFA2, SMDT1, MRPL40, TTC32, TMEM220, TMEM60, CHCHD7, NSL1, TCEAL8, THAP1, DNAJC19, FRG1,
CCNH, UXT, AMZ2P1, NDUFB5, ANAPC11, HINT1, ACOT13, FABP5, CNBD2, CIBAR1, TMEM18, TOMM7, SURF2, MTX2, UQCR10, LSM8, C19orf73, BRK1, MCMDC2, MCEE, SEC61B, ASF1A, VCF2, ING2, COX7C,
RP11-49K24.6, PRKRA, EAPP, HIGD2A, CDC37L1, ETFRF1, C7orf25, NDUFAF2, PKIG, NMRK1, MRPL54, TIMM13, DUSP11, FMC1, DPY30, SH3BGR, ZFAND6, IFT20, PYURF, MED7, RTCA, ATP5PF, GABARAPL2, MRPL53, SPAG16,
PSMG2, UQCR11, MRPS33, SELENOK, RAB28, FAM174A, ELAC1, ORMDL1, TMEM70, RPL15, MED4, YBEY, RP11-195F19.5, SMIM11, PEX39, ARMCX7P, LSM10, PHOSPHO2, NDUFV2, MKKS, AUH, DECR1, STAG3L4, SERF1A, POLR2F,
MRPL18, TCEAL9, BCAS2, VCF1, ZNF271P, LAMTOR4, SLC25A4, TMEM230, PIGF, TATDN3, FAM229B, DCTN3, C18ORF21, ALKBH7, COX6C, COX11, CETN2, ZNF706, MFF, CAMTA1, RCHY1, LIPT1, JAGN1, ATP5F1E, ATP6V1F,
NDUFS6, ISOC1, RTRAF, SETD9, RPL26L1, FDX2, LRRC75A, RAB4A, NECAB1, SNX3, C18orf32, NDUFA12, MRPL22, UFSP2, COPS9, NDUFAF6, SERF1B, TMA7, VMA22, SYF2, ABT1, APOO, MRPL47, WASHC3, SREK1IP1,
GTF2A2, NOAZFP, NDUFB11, SMIM10L1, PIGP, SEM1, ANAPC13, UBE2V2, CWC15, COX5B, SAP18, GTF2H5, LIAS, PKIB, COX7A2, ATOX1, SURF1, HOPX, NSMCE2, MEAF6, UQCC5, THYN1, BUD31, MPLKIP, GTF3A,
NOL7, CEP15, TMEM128, KCTD6, C19orf53, FAM162A, POLR2K, RDH14, RPL34, UCHL3, NKAPL, UQCC2, PPCS, HINT2, CCDC59, SDHAF2, MPC2, ATP6V0E1, ARPC5L, RPS27A, NDUFAF3, KRT222, MTHFS, RWDD4, SPDYA
